Organism: Mus musculus
Source: Rat Genome Database disease ontology annotations
Evidence codes: IAGP association of genotype and phenotype; ISO sequence orthology

Genes annotated directly (1):
- Cdc14a (CDC14 cell division cycle 14A): IAGP from MouseDO; ISO from OMIM; ISO from ClinVar PMID:24033266; 1 more

Disease: autosomal recessive nonsyndromic deafness 32
An autosomal recessive nonsyndromic deafness that is characterized by prelingual onset with severe to profound, stable hearing loss and male infertility in some affected men that has material basis in mutation in the CDC14A gene on chromosome 1p21.2.
Identifier: DOID:0110491
Synonyms: autosomal recessive deafness 105; autosomal recessive deafness 32; autosomal recessive deafness 32, with or without immotile sperm; autosomal recessive nonsyndromic deafness 105; AUTOSOMAL RECESSIVE NONSYNDROMIC HEARING LOSS 32; CDC14A-RELATED CONDITION
Parent terms: is a autosomal recessive nonsyndromic deafness
